Organism: Homo sapiens
Source: miEAA, NPInter mature

microRNAs (8):
hsa-miR-423-5p, hsa-miR-3139, hsa-miR-28-3p, hsa-miR-1197, hsa-miR-708-3p, hsa-miR-665, hsa-miR-3184-3p, hsa-miR-18a-3p

microRNA set: ACSF2
